Romerolagus diazi: curated Gene Ontology annotations
Source: UniProt-GOA
Evidence codes: ISS sequence or structural similarity

mitochondrial inner membrane (cellular component, GO:0005743)
- MT-CYB (Cytochrome b): located in, ISS
